Organism: Homo sapiens
Source: ChEA3 tissue library, breast
Content: genes co-expressed with the factor in samples of this tissue

Co-expressed genes (300):
STK33, AL023806.1, AP002962.1, RP11-574M7.1, EPPIN, LDHAL6CP, CCDC122, ZNF670-ZNF695, GLIPR1L2, ANKRD20A19P, CCDC169, CAPS2, ROCK1P1, ANKRD20A3P, EFCAB6, EYS, TMEM182, HTN1, CYB5R4, AC008072.1, CDC27P1, FGF13, GADL1, TMC2, TMEM212,
UNC80, C4orf36, ATP10B, CFAP69, TOGARAM2, CLN5, IGFL4, KCNV1, RP11-749H20.3, ZNF519, CTD-2311M21.2, PARP15, LRTM3, FSIP2, RP11-153M7.3, CCDC125, ORC4, WDPCP, PCSK5, HTN3, ASB3, ERVW-1, SPP2, ZSCAN30, PCDHA4,
ACSM2A, TTC34, LINC00680, DYNAP, LCLAT1, RP11-536C10.3, ZNF471, CMSS1, ALG11, TPH2, RP11-47I22.4, ZC3H11D, ABCC9, PGBD2, EFCAB3, ANKRD36BP2, AKR1B15, GSG1, APOL4, HHLA1, TEX35, MYLK3, DELEC1, TMEM45A, B4GALNT2,
ANKRD20A8P, FAM241A, INO80C, KLRD1, EPB41L4A, DNAH6, AC073333.1, SULT1B1, RGR, RP11-526A4.1, CDC27P3, KPNA5, XRCC2, RP11-484L7.2, UGT8, SHISA9, TCTN1, CYP46A1, ATXN3, RP11-74M13.4, FCRL5, ACSM2B, XKR9, KCNH5, CCDC144A,
C4BPB, ARHGAP15, CDKL5, ADAM32, LECT2, CECR7, PGM5P2, TCAF2, TEX9, SLC38A6, GNRHR2, GYG2P1, WTIP, L2HGDH, FAM169BP, ZNF480, CT476828.20, NEDD4, TECRL, TPRXL, MAB21L3, ATP9B, RP11-455G16.1, GALR1, SPINK9,
PATE4, RP1-274L7.4, CCDC90B, MIPOL1, BCO2, OR11A1, TBC1D32, SCART1, CACNB4, MOSPD2, FGGY, GRAMD4P3, UTS2B, BLOC1S6, ZNF493, TIGD1, REXO1L1P, FBXO15, OPHN1, ZNF445, AF111168.1, ASTN2, ODF2L, RP11-241F15.3, AC000367.1,
ATP5F1AP10, SLFN12L, MORC4, AL136097.1, FRK, CCDC148, RP11-167N24.3, FAM47E, HERC2P8, CDKL3, MTRFR, HERC2P5, RP11-169L17.3, FAM228B, CTNNA2, MCF2L2, AC109486.1, AC009299.4, STK3, CCDC30, ADCY2, CSPG4P12, FBXL2, KIAA1328, EFCAB12,
KATNAL2, PPIP5K2, SULT1C5P, FPGT-TNNI3K, ADGRF5P1, PACRGL, SYCP1, CYB5R5, CIBAR2, CYSLTR1, MYOM3, CRYBB2P1, IQCF3, HERC2P4, INTU, CDH9, RDH16, CCT6B, C1QTNF9, ZKSCAN3, KLHL33, BEST3, UGGT2, AC079753.4, CYP3A5,
DNAH8, USP33, GABRR3, USH2A, RP5-1000K24.2, TFPI, ARHGAP28, RPAP2, REDIC1, RP11-104H15.12, ARL10, SPTLC3, SYN3, SCRN3, DPY19L2P2, UNC13C, ABCA9, ACOT11, OR4A14P, SCD5, COL28A1, AC008810.1, AL135745.1, PUS7L, AC007326.1,
NOPCHAP1, SPATA6L, ZNF562, EPS15P1, LRRK1, ARHGAP22, C8orf34, SLC9A4, ABHD12B, OTOA, MGAT4C, COL19A1, HHLA2, ZNF37A, GSTO2, POU6F2, RPS4XP5, SNX18P3, MPPED2, CTCFL, FAM135B, RTKN2, IGSF5, PRDM7, CCDC171,
AC009060.1, SERTAD4BP, KIR3DX1, LINC02898, POFUT3, CHP2, ALG9, PATE2, ZNF780A, RP11-453N18.1, PHACTR3, AC008565.1, AC004813.1, MTCO1P1, MED9, CABP1, SRD5A1, POLR1HASP, OR7E94P, SLC14A2, CFAP92, SHPRH, AC068279.3, HLA-L, TMEM236,
RP11-10O17.1, NPAP1, UGT2A1, NDP, CCNYL2, BEND6, C12orf76, HLA-DQA1, PDE10A, SLC4A5, WDR89, RP11-726G1.1, HTRA4, MTO1, KIAA2012, DNAAF4, ACBD7, ZNF37BP, CDH7, CHRNA7, ETFB, CTD-3006G17.2, C12orf60, FYB2, NAV3

Transcription factor: FOXD4L5 (forkhead box D4 like 5)
